SEPHS1 (Homo sapiens): relations recorded in MSigDB transcription factor motif sets

SEPHS1 has its expression controlled by ALX1; CEBPG; FOXO4; HNF1A; POU1F1; POU2F1; POU6F1; SOX9; TRAF4.